GOCC_X_CHROMOSOME
Homo sapiens, MSigDB 2026.2.Hs, GO cellular component

X chromosome

Exact source: GO:0000805

Members (9):
- MACROH2A2 (macroH2A.2 histone)
- FIRRE (firre intergenic repeating RNA element)
- CDK2 (cyclin dependent kinase 2)
- PCGF5 (polycomb group ring finger 5)
- PCGF3 (polycomb group ring finger 3)
- SMCHD1 (structural maintenance of chromosomes flexible hinge domain containing 1)
- LRIF1 (ligand dependent nuclear receptor interacting factor 1)
- SIN3B (SIN3 transcription regulator family member B)
- MACROH2A1 (macroH2A.1 histone)
